Organism: Mus musculus
Source: Alliance of Genome Resources disease annotations
Evidence codes: IEA electronic annotation; TAS traceable author statement

Associated genes (1):
- Adnp (activity-dependent neuroprotective protein): implicated, TAS (Adnp<em1Ant>); TAS (Adnp<em1Goz>) PMID:34865853 | implicated via orthology, IEA based on ADNP (Hsa)

Disease: Helsmoortel-Van Der Aa syndrome
An autosomal dominant intellectual developmental disorder that has material basis in an autosomal dominant mutation of the ADNP gene on chromosome 20q13.13.
Identifier: DOID:0070058
Synonyms: ADNP-RELATED CONDITION; ADNP-RELATED DISORDERS; ADNP-RELATED MULTIPLE CONGENITAL ANOMALIES - INTELLECTUAL DISABILITY - AUTISM SPECTRUM DISORDER; ADNP-related syndromic intellectual disability-autism spectrum disorder; ADNP syndrome; autosomal dominant mental retardation 28
Parent terms: is a autosomal dominant intellectual developmental disorder
